Organism: Homo sapiens
Source: miEAA, TransmiR Transcription factors precursor

microRNAs (87):
hsa-mir-10392, hsa-mir-10396a, hsa-mir-103a-1, hsa-mir-1180, hsa-mir-12136, hsa-mir-1244-1, hsa-mir-141, hsa-mir-148a, hsa-mir-148b, hsa-mir-1914, hsa-mir-200c, hsa-mir-203a, hsa-mir-203b, hsa-mir-21, hsa-mir-22, hsa-mir-3153, hsa-mir-3162, hsa-mir-3165, hsa-mir-3173, hsa-mir-3178, hsa-mir-3179-1, hsa-mir-3179-4, hsa-mir-3198-2, hsa-mir-324, hsa-mir-326,
hsa-mir-346, hsa-mir-3619, hsa-mir-3620, hsa-mir-3621, hsa-mir-3648-2, hsa-mir-3652, hsa-mir-3662, hsa-mir-4259, hsa-mir-4326, hsa-mir-4444-1, hsa-mir-4470, hsa-mir-4477b, hsa-mir-4485, hsa-mir-4523, hsa-mir-4657, hsa-mir-4663, hsa-mir-4666a, hsa-mir-4669, hsa-mir-4690, hsa-mir-4706, hsa-mir-4715, hsa-mir-4716, hsa-mir-4723, hsa-mir-4727, hsa-mir-4738,
hsa-mir-4761, hsa-mir-5004, hsa-mir-5089, hsa-mir-5093, hsa-mir-553, hsa-mir-590, hsa-mir-593, hsa-mir-611, hsa-mir-612, hsa-mir-6124, hsa-mir-616, hsa-mir-623, hsa-mir-624, hsa-mir-635, hsa-mir-647, hsa-mir-6501, hsa-mir-6508, hsa-mir-6515, hsa-mir-663a, hsa-mir-6737, hsa-mir-6747, hsa-mir-6751, hsa-mir-6772, hsa-mir-6773, hsa-mir-6776,
hsa-mir-6826, hsa-mir-6831, hsa-mir-6844, hsa-mir-6852, hsa-mir-6853, hsa-mir-6856, hsa-mir-7110, hsa-mir-8075, hsa-mir-8089, hsa-mir-937, hsa-mir-9902-1, hsa-mir-9902-2

microRNA set: XBP1
